Curated Gene Ontology annotations of one organism
Evidence codes: EXP inferred from experiment; IDA direct assay; IEP expression pattern; IMP mutant phenotype; ISS sequence or structural similarity; NAS non-traceable author statement

membrane (cellular component, GO:0016020)
- AFE_1792 (Sulfide-quinone reductase): located in, NAS PMID:20303979

plasma membrane (cellular component, GO:0005886)
- tth (Tetrathionate hydrolase): located in, EXP PMID:17904676

protein-DNA complex (cellular component, GO:0032993)
- fur (Ferric uptake regulation protein): part of, IMP PMID:17355989; part of, IEP PMID:17355989

cellular response to iron ion (biological process, GO:0071281)
- AFE_1491 (ABC transporter domain-containing protein): involved in, EXP PMID:21132364
- iscR (Iron-sulfur cluster assembly transcription factor IscR): involved in, IDA PMID:17355989
- AFE_1490 (ABC transporter, permease protein, FecCD family): involved in, EXP PMID:21132364
- AFE_2523 (Ferrous iron transporter FeoA-like domain-containing protein): involved in, IEP PMID:17355989; involved in, IDA PMID:17355989
- AFE_1498 (ABC transporter, periplasmic substrate-binding protein, putative): involved in, IDA PMID:17355989
- AFE_1485 (MotA/TolQ/ExbB proton channel domain-containing protein): involved in, EXP PMID:21132364
- AFE_2779 (P-type ATPase A domain-containing protein): involved in, IEP PMID:17355989; involved in, IDA PMID:17355989

negative regulation of DNA-templated transcription (biological process, GO:0045892)
- fur: involved in, EXP PMID:21132364; involved in, IEP PMID:17355989; involved in, IDA PMID:17355989

protein homotetramerization (biological process, GO:0051289)
- arsH (NADPH-dependent FMN reductase ArsH): involved in, ISS

regulation of DNA-templated transcription (biological process, GO:0006355)
- fur: involved in, IDA PMID:17355989

DNA-binding transcription repressor activity (molecular function, GO:0001217)
- fur: enables, IMP PMID:17355989; enables, IEP PMID:17355989

FMN binding (molecular function, GO:0010181)
- arsH: enables, ISS

FMN reductase (NADPH) activity (molecular function, GO:0052873)
- arsH: enables, IDA PMID:21617342

ferric-chelate reductase (NADPH) activity (molecular function, GO:0052851)
- arsH: enables, IDA PMID:21617342

ferric-chelate reductase activity (molecular function, GO:0000293)
- arsH: enables, IDA PMID:21617342

iron ion binding (molecular function, GO:0005506)
- iscA (Iron-binding protein IscA): enables, IDA PMID:23586717

sulfide:quinone oxidoreductase activity (molecular function, GO:0070224)
- AFE_1792: enables, EXP PMID:20303979; enables, EXP PMID:22542586

transcription cis-regulatory region binding (molecular function, GO:0000976)
- fur: enables, IMP PMID:17355989; enables, IEP PMID:17355989

Organism: Acidithiobacillus ferrooxidans ATCC 23270
